Organism: Homo sapiens
Source: miEAA, miRTarBase mature

microRNAs (2):
hsa-miR-26b-5p, hsa-miR-98-5p

microRNA set: GABRE
